layer 1 of ERCx
Mus musculus, Enrichr library Allen Brain Atlas

Set type: genes expressed above or below the brain average in a brain structure
Resource: http://www.brain-map.org/

Up-regulated or higher (301):
Lrtm1, Tmem154, Mis18bp1, Ntf3, Xkr8, Cetn3, Zwilch, Ltf, Fsd2, Tmem177, Tjp2, Dcbld1, Epha3, Pou2af3, Adamts15, Angpt2, Cdca2, Dppa2, Ntsr1, Ptpn14, Csta1, Ifngr1, C16ORF92, Pcdhb14, Gdf5,
Siglece, Nfkbid, Cercam, Grm2, Slc44a3, H13, Sox18, Mdfic, Prss22, Pcdhb5, Il1rapl2, Tafa2, Gli3, Lap3, Mbtps2, Fbln1, Slc52a2, Arfgap3, Il16, Rgs3, Ypel1, Cass4, Cd2bp2, Cd300lf, Smpdl3b,
Lhx2, Mapk7, Myocd, Efl1, Il2rb, Slc17a4, Cbln3, Or51b6, Flrt3, Mybpc3, Dnase1l3, Lamb2, Ccdc68, Cfap52, Gng13, Gnpnat1, Utp14a, Slc12a7, Dsc3, Polr2c, Egfl7, Xcl1, Tek, Fgd2, Ptpdc1,
Cd44, Ppp4r3b, Ube2l6, Pik3ap1, Ccdc146, Tmc6, Rxfp1, Ankrd44, Pdk1, Hc, Fem1a, Nfatc4, Crtap, Slc16a12, Wdsub1, Cenph, Rab43, Tmem144, Slc2a4, Gdf10, Pigw, Lima1, Sec16a, Syce1, Edar,
Htr1a, Lim2, Slc7a13, Fsd1l, Galm, Sstr1, Cryba1, Abca8b, Qpct, LOC81691, Fgf6, Slc38a7, Atg10, Lhfpl1, Tmem245, Adcy8, Timm17b, Nxt2, Trps1, Llgl2, Htr4, Stag1, Terf1, Intu, Ppp1r3b,
Shmt1, LOC390937, Gcc2, Fcer2a, Dcc, Lhpp, F3, Casp4, Pxmp2, Pard3b, Fbxl21, Asf1b, Sec61b, Vamp4, Rfesd, Tpd52, ZNF648, Nol10, Asgr1, Letm2, Rtel1, Cldn9, Rspo2, Rrp12, Ptafr,
Cimap1d, Eml6, B3gat2, Ambn, Tbc1d25, Mapk14, Hacd4, Hacd1, Prkcz, Zfp92, Gstm2, Lat, Mmp3, Pax9, Fdx1, Fshb, Kansl1l, Cdk20, Ccdc148, Avpr2, Plch1, Chrd, Glb1l2, Serpina11, HIST1H2BI,
Klk4, Sh3bp5, Islr, Hsd3b1, Lmx1b, Wfdc1, Rnf144a, Rhbdf1, Ssbp1, Dnajb13, Sox6, Slc35a4, Myct1, C4ORF26, TCTE3, Exph5, Hsd17b6, Cbx3, C16ORF96, Tex13a, CALML5, Pcbd2, Aldh1l2, TAS2R40, Tmtc3,
Podnl1, Plbd1, A1cf, Cxcr1, Adamts12, Socs6, Fyb2, Barx2, C11ORF86, Il2rg, Mucl3, Ftsj3, Dars2, Gtf2h4, Castor1, Parp14, Crls1, Spint1, Pth2r, Vsig8, Prkaa2, Metrnl, C1ORF116, Topors, Slamf6,
Cldn6, Irgc, Trpc5, Mpg, Mrgprx3-ps, Lnx2, Nr4a2, Ms4a13, Strc, Sirt3, Rnf138, Mesp2, P2ry6, Pfkfb1, Tgfb3, Ets1, Sp7, Pctp, Gstk1, Prlhr, Fosl1, Kcnn4, Spink5, Ckap2, Mixl1,
Spry1, Cnga2, Gmip, Cldn1, Wdr18, Lix1, ZNF449, C1ORF74, Mob1a, Dr1, Als2, Bach2, Gpr61, Eps8l3, Ptrh2, Foxb1, Ankk1, Rgs18, Pask, Bmp4, Prr23a1, Itga2b, Cd53, Prcp, Tmem247,
Pde11a, Slc25a32, Sec22a, Slc26a2, FAM90A1, Uimc1, Ing2, Plcxd3, Skic3, Ccnb3, Slamf9, Ubl4b, Rpl3l, Foxd3, Patl1, KIAA0101, Gfi1, Tram2, Izumo1r, Mdc1, Fam149b, Gpc6, Zbtb10, Chek1, Astl,
Slamf1

Down-regulated or lower (300):
Aatk, Abca2, Abhd4, Ache, Acsl5, Actb, Actr10, Actr1a, Akt1, Alms1, Anapc2, Anapc5, Ap2a1, Arhgap21, Arhgef1, Arl1, Arl2bp, Arl3, Arl6ip1, Arrdc5, Asb1, Ash1l, Aspa, Atg16l2, Atp1a4,
Atp1b3, Atp5pb, Atp6ap2, Atxn2, B4galnt2, Banf1, Bbc3, Bcl2, Bcl2l1, Begain, Bicra, Bmf, C14ORF119, C14ORF166, C16ORF45, Cab39, Cacna1c, Camta1, Capzb, Ccndbp1, Cd82, Cdc37l1, Celsr3, Cenpf, Chmp2a,
Chmp4c, Ckb, Clcf1, Clec10a, Clic4, Clptm1, Col11a1, Col15a1, Cops7a, Cox4i1, Cpsf1, Crtc3, Cryab, Csrp1, Cst3, Ctsb, Cyth1, Daam1, Dbndd2, Ddhd1, Ddr1, Ddrgk1, Ddx19b, Dlat, Dnajc11,
Dnajc18, Dync1h1, Dync2h1, Dynlt2b, Eif2ak2, Eif4a1, Eif4a2, Elavl2, Enpp5, Eprs1, Esd, Etnk1, Evl, Fam114a2, FAM127A, Far1, Fau, Fbxo3, Fcamr, Fdps, Fhip2a, Fign, Flt1, Flywch2, Fryl,
Gga2, Glul, Glyr1, Cycs, Gng3, Golgb1, Grip2, Gstp1, Gtf3c6, H2az1, H2bc4, Habp4, Hadha, Haghl, Hirip3, Hoxd9, Hsp90ab1, Hspa5, Hspa9, Hsph1, Huwe1, Imp3, Immt, Itgb1, Itpk1,
Kank1, Kazn, Kctd10, Kidins220, Kif3c, Kif5c, Kif7, Klc1, Klf15, Klf7, Leng9, Lgmn, Lims2, Lin7c, Lingo4, Lonp2, Lpin1, Lrp1b, Lrrc24, Magee1, Map6d1, Mapre3, Mapt, Mast1, Mbnl1,
Mbnl2, Mdh2, Mns1, Mobp, Mrfap1, Mrpl20, Mrps15, Myd88, Myo1d, Nap1l2, Nat8l, Naxd, Ndrg4, Nefl, Neu3, Nfasc, Nol12, Nova1, Nsfl1c, Nt5c3, Ntf5, Nxf1, Oaz1, Olig1, Osbpl5,
Osbpl9, Paip2, Papss1, Pcdh11x, Pcgf6, Pcyt2, Pdhb, Pfdn5, Pgk1, Phactr3, Phactr4, Phb1, Phb2, Phlpp2, Pink1, Pitx1, Pknox1, Plekhg3, Plin4, Plod1, Plp1, Plp2, Pnma8b, Pnn, Pold1,
Prepl, Prom1, Prrc2c, Cap1, Psen1, Psma6, Psmb11, Rab31, Rassf8, Rcan2, Recql5, Rgs7, Rhob, Rit2, Rnd2, Rnf103, Rnf112, Rnmt, Rpl13a, Rpl14, Rpl19, Rpl24, Rpl37a, Rpl4, Rpl5,
Rpl6, Rpl7a, Rpl8, Rps11, Rsph4a, Rufy2, Sar1b, Sars1, Sat1, Scg2, Scrn2, Septin4, Serinc5, Sez6l2, Sf3b2, Shank2, Sirt2, Skp1, Slc22a17, Slc25a27, Slc27a4, Slc30a9, Slc35f2, Slc43a3, Slc7a6,
Smg7, Snapin, Snx14, Snx3, Sox10, Spag7, Srp72, Srr, Srsf1, Stip1, Stoml2, Stx12, Sub1, Sucla2, Sufu, Sv2a, Taf15, Tbc1d9b, Tecr, Thap4, Tjap1, Tle5, Tmem59, Tmx2, Tnfaip6,
Tpd52l2, Tpmt, Tprg1l, Trnt1, Tro, Trpm7, Tspyl4, Tsr2, Ttc39a, Uba3, Ube2j1, Ube2z, Ubxn2a, Usp9x, Uts2, Vmp1, Wscd1, Zbtb1, Zdbf2, Zfp276, Zfp385a, Zmym3, Zmym5, ZNF23, ZNF3
